Organism: Rattus norvegicus
Source: Gene Ontology annotations
Aspect: biological process
Evidence codes: ISO sequence orthology

Genes annotated directly (3):
- G6pd (glucose-6-phosphate dehydrogenase): acts upstream of or within, ISO
- Rhoa (ras homolog family member A): acts upstream of or within, ISO
- Agt (angiotensinogen): acts upstream of or within, ISO

GO term: angiotensin-mediated vasoconstriction involved in regulation of systemic arterial blood pressure
The decrease in blood vessel diameter as a result of the release of angiotensin into the blood stream.
Identifier: GO:0001998
Synonyms: angiotensin mediated vasoconstriction during blood pressure regulation; angiotensin mediated vasoconstriction involved in regulation of systemic arterial blood pressure
Parent terms: is a positive regulation of systemic arterial blood pressure; is a vasoconstriction; part of maintenance of blood vessel diameter homeostasis by renin-angiotensin
